# MLX (MAX dimerization protein MLX) (part 1 of 2)

Organism: Homo sapiens
Source: TFLink, small- and large-scale evidence

Targets (4112):
A1BG, A2M, AAAS, AARS2, AATF, ABCA3, ABCA5, ABCA7, ABCB6, ABCC2, ABCC3, ABCC4, ABCC6, ABCD4, ABCF1, ABHD10, ABHD12, ABHD14B, ABHD17B, ABHD18, ABITRAM, ABLIM1, ABR, ABT1, ACAA1,
ACACA, ACAD9, ACAP2, ACAP3, ACBD4, ACIN1, ACKR2, ACLY, ACO1, ACOT13, ACOT2, ACP2, ACSL5, ACSL6, ACSM1, ACSS2, ACSS3, ACTB, ACTG1, ACTL6B, ACTMAP, ACTR1A, ACTR3, ACVR1, ACY1,
ACYP2, ADAMTS6, ADAP2, ADAT1, ADCK5, ADGRA3, ADGRB3, ADGRF3, ADGRG3, ADGRL1, ADH5, ADIPOR2, ADK, ADM, ADNP2, ADO, ADORA2A, ADPGK, ADRA1D, ADRM1, ADSS1, AEBP2, AFF1, AFF4, AFG2B,
AFMID, AGFG2, AGK, AGMAT, AGO1, AGO2, AGPAT3, AGPS, AGT, AGTPBP1, AGTRAP, AGXT, AHCYL1, AHCYL2, AHSG, AIDA, AIFM2, AIG1, AIMP2, AIRIM, AJUBA, AK3, AK4, AKAIN1, AKAP1,
AKAP10, AKAP17A, AKAP9, AKR1A1, AKR1C1, AKR7A2, AKT1S1, ALAS1, ALCAM, ALDH1A2, ALDH1B1, ALDH3A2, ALDH3B1, ALDH4A1, ALDH6A1, ALDOA, ALDOC, ALG1, ALG10, ALG11, ALG14, ALG1L1P, ALG8, ALKBH2, ALOXE3,
ALYREF, AMACR, AMBP, AMD1, AMDHD2, AMN, AMN1, AMOTL2, AMPD2, ANAPC11, ANAPC13, ANAPC16, ANAPC2, ANAPC5, ANGEL1, ANGEL2, ANGPTL2, ANGPTL8, ANKAR, ANKDD1B, ANKEF1, ANKHD1, ANKMY1, ANKRA2, ANKRD1,
ANKRD11, ANKRD12, ANKRD13A, ANKRD13D, ANKRD16, ANKRD17, ANKRD23, ANKRD24, ANKRD26, ANKRD29, ANKRD34A, ANKRD37, ANKRD39, ANKRD40, ANKRD46, ANKRD53, ANKRD65, ANKS3, ANKS4B, ANO6, ANP32E, ANTKMT, ANXA2, AP1AR, AP1M2,
AP3M2, AP3S1, AP3S2, AP4B1, AP4E1, AP4M1, AP5Z1, APAF1, APEH, APEX1, API5, APLP2, APMAP, APOA1, APOA2, APOB, APOC1, APOC2, APOC3, APOC4, APOE, APOL1, APOL2, APPL2, APRT,
AQP10, AQP3, AQP7, AQR, ARAP1, AREL1, ARF6, ARFGEF2, ARFIP2, ARFRP1, ARG1, ARHGAP45, ARHGEF1, ARHGEF16, ARHGEF17, ARHGEF18, ARHGEF2, ARHGEF25, ARHGEF37, ARHGEF39, ARHGEF7, ARID1A, ARID2, ARID5B, ARK2N,
ARL14EP, ARL15, ARL4D, ARL5A, ARL5B, ARL6IP1, ARL8B, ARMCX3, ARMH3, ARNT, ARPC3, ARRDC2, ARRDC4, ARSB, ARSF, ARSG, ARSK, ART4, ASB1, ASB13, ASB6, ASCC1, ASCC3, ASF1A, ASF1B,
ASGR1, ASGR2, ASH2L, ASMTL, ASPH, ASPHD1, ASPSCR1, ASXL1, ASXL2, ATAD2, ATAD5, ATF4, ATF6, ATF6B, ATF7, ATF7-NPFF, ATF7IP2, ATG12, ATG14, ATG16L1, ATG4B, ATIC, ATL1, ATM, ATN1,
ATOX1, ATP11A, ATP13A3, ATP13A4, ATP2B1, ATP5F1A, ATP5MC2, ATP5MC3, ATP5MJ, ATP6V0A2, ATP6V0B, ATP6V0E1, ATP6V1A, ATP6V1B2, ATP6V1C1, ATP6V1G1, ATP6V1H, ATP7A, ATP7B, ATP8B1, ATP8B3, ATR, ATRIP, ATXN2L, ATXN3,
ATXN7L3, AUNIP, AURKAIP1, AUTS2, AVPI1, AXIN2, AZIN1, B3GALT6, B3GAT3, B3GNT2, B3GNT3, B4GALT7, B9D1, BAIAP2, BANP, BAP1, BARHL1, BATF2, BAX, BAZ1B, BAZ2A, BAZ2B, BBC3, BBOX1, BCAM,
BCAP31, BCAR1, BCAR3, BCAS2, BCAS3, BCAS4, BCAT1, BCKDHA, BCKDK, BCL6, BCL6B, BCL7B, BCL7C, BCO2, BCOR, BDH1, BECN1, BEND6, BET1, BFSP1, BHLHA15, BHLHE40, BHMT2, BICDL1, BICRA,
BICRAL, BIN1, BIRC2, BIRC5, BIRC6, BIRC7, BIVM, BLCAP, BLM, BLOC1S1, BLOC1S3, BLOC1S4, BLOC1S5, BLOC1S5-TXNDC5, BLOC1S6, BMF, BMI1, BMP4, BMPR1A, BMPR2, BMS1, BNIP1, BNIP3, BOD1, BOLA3,
BORCS5, BORCS7, BORCS7-ASMT, BPHL, BPIFB1, BPIFB2, BPTF, BRCA1, BRCA2, BRD2, BRD3OS, BRF2, BRI3, BRME1, BRMS1L, BROX, BRPF1, BRSK1, BRWD1, BSG, BTAF1, BTBD1, BTBD19, BTF3L4, BUB1B,
BUB3, BUD23, BUD31, BYSL, BZW1, C11orf68, C12orf57, C15orf61, C17orf100, C17orf75, C18orf21, C19orf12, C19orf25, C19orf47, C19orf48P, C19orf53, C1GALT1, C1GALT1C1L, C1orf35, C1QBP, C1QTNF6, C2, C2CD2, C2CD4A, C2orf42,
C2orf76, C2orf78, C3, C4BPB, C4orf36, C5orf63, C6orf136, C6orf47, C6orf62, C6orf89, C7orf25, C8A, C8G, C9orf43, C9orf72, C9orf85, CA5A, CAAP1, CAB39, CABIN1, CABLES1, CAD, CADPS2, CALCOCO1, CALD1,
CALM1, CALM2, CALM3, CALR, CAMK1, CAMK2B, CAMK2D, CAMK2G, CAMK2N1, CAMKMT, CAMLG, CAMTA1, CANX, CAP2, CAPG, CAPN10, CAPN7, CAPNS1, CAPRIN1, CARD10, CARD19, CARD8, CARHSP1, CASC3, CASP9,
CAST, CASTOR3P, CATSPERB, CATSPERD, CATSPERG, CBFA2T2, CBLL1, CBS, CBX1, CBX2, CBX3, CBX5, CBX7, CBX8, CC2D1A, CC2D1B, CCAR1, CCAR2, CCDC102B, CCDC107, CCDC117, CCDC124, CCDC125, CCDC126, CCDC134,
CCDC150, CCDC154, CCDC192, CCDC24, CCDC25, CCDC32, CCDC57, CCDC71, CCDC82, CCDC86, CCDC88A, CCDC88B, CCDC9, CCDC93, CCDC97, CCL15, CCL15-CCL14, CCL20, CCN2, CCNB1, CCNC, CCNG2, CCNL1, CCNT2, CCPG1,
CCT4, CCT7, CCZ1B, CD164, CD22, CD274, CD37, CD63, CD68, CD99, CDC14B, CDC16, CDC25C, CDC26, CDC42, CDC42EP4, CDCA5, CDH23, CDHR2, CDIP1, CDK11B, CDK13, CDK3, CDK4, CDK5RAP1,
CDK6, CDKL3, CDKN1A, CDKN1B, CDKN2AIP, CDKN2C, CDON, CDR2, CDV3, CEACAM1, CEBPA, CELSR1, CELSR3, CENATAC, CENPA, CENPF, CENPL, CENPM, CENPO, CENPP, CENPS, CENPS-CORT, CENPT, CENPU, CENPX,
CEP104, CEP112, CEP131, CEP290, CEP295, CEP350, CEP55, CEP63, CEP83, CEPT1, CERS6, CFAP20, CFAP206, CFAP36, CFAP410, CFAP57, CFAP61, CFAP74, CFAP96, CFB, CFDP1, CFL1, CGRRF1, CHAMP1, CHCHD10,
CHD1L, CHD2, CHD6, CHD9, CHDH, CHIC2, CHID1, CHKB, CHKB-CPT1B, CHLSN, CHM, CHMP1B, CHMP4B, CHN2, CHPF, CHPT1, CHRAC1, CHRNB2, CHST13, CHST9, CHSY1, CHTF8, CHTOP, CHURC1, CHURC1-FNTB,
CIAO1, CIAO3, CIDEC, CILK1, CIMAP3, CIMIP2C, CIMIP6, CINP, CIRSR, CISD1, CISD2, CIT, CITED2, CITED4, CKLF, CKLF-CMTM1, CKS1B, CLASP1, CLCN6, CLCN7, CLDN12, CLDN14, CLDN6, CLDN7, CLEC16A,
CLIC1, CLIC4, CLINT1, CLK1, CLK2, CLK3, CLK4, CLMN, CLN3, CLN6, CLN8, CLOCK, CLPTM1, CLTC, CLUH, CMIP, CMSS1, CMTM3, CMTM8, CMTR1, CMTR2, CNBD2, CNIH2, CNIH3, CNKSR3,
CNNM2, CNNM4, CNOT1, CNOT10, CNOT11, CNOT7, CNOT8, CNOT9, CNPY2, CNPY4, COA1, COA6, COA7, COASY, COG2, COIL, COL27A1, COL4A3, COLEC11, COMMD1, COMMD2, COMMD4, COMMD5, COMMD6, COMMD8,
COMMD9, COMT, COMTD1, COPA, COPE, COPS2, COPS4, COPS6, COPS7A, COPS7B, COPS8, COQ8A, COQ8B, CORO1C, CORO2A, COX10, COX11, COX14, COX20, COX4I1, CPD, CPE, CPLX2, CPOX, CPPED1,
CPSF1, CPSF4, CPSF4L, CPSF7, CRACD, CRACR2B, CRB3, CREB1, CREB3, CREBBP, CREBRF, CRIPAK, CRIPTO, CRK, CRKL, CRLS1, CRNKL1, CROT, CRTC1, CRTC2, CRY2, CRYGC, CS, CSAD, CSK,
CSNK1A1, CSNK1D, CSNK1E, CSRNP2, CST3, CST5, CSTB, CSTF3, CSTPP1, CTCF, CTDSP1, CTIF, CTNNB1, CTNNBL1, CTNS, CTPS1, CTR9, CTSA, CTSB, CTSD, CTTN, CTU2, CTXN2, CUEDC1, CUL1,
CUL4A, CUL7, CUL9, CUTA, CUX1, CWC25, CWF19L2, CX3CL1, CXCL13, CXCL17, CYB5A, CYB5R4, CYBA, CYCS, CYGB, CYP17A1, CYP1A1, CYP3A43, CYP4F12, CYREN, CYRIB, CZIB, DAB1, DAG1, DAGLA,
DAGLB, DALRD3, DAPK2, DARS2, DAZAP1, DBF4, DBI, DBNL, DBP, DCAF11, DCAF15, DCAF17, DCAF5, DCAF8, DCAKD, DCBLD1, DCHS2, DCK, DCLRE1A, DCLRE1B, DCP1A, DCP1B, DCPH1, DCTN5, DCTPP1,
DCUN1D4, DCUN1D5, DDB1, DDC, DDIT4, DDOST, DDX1, DDX10, DDX18, DDX39A, DDX49, DDX51, DDX54, DDX59, DEAF1, DECR2, DEDD2, DEFB1, DENND10, DENND2B, DENND3, DENND4A, DENND4B, DENND6A, DENR,
DEPDC7, DEPP1, DERPC, DET1, DEXI, DFFA, DFFB, DGAT1, DGAT2, DGCR8, DGKD, DGKG, DGLUCY, DGUOK, DHCR7, DHDDS, DHODH, DHPS, DHRS1, DHRS12, DHRS2, DHRS4L2, DHX15, DHX33, DHX8,
DHX9, DIABLO, DIAPH1, DIAPH3, DIDO1, DIMT1, DIP2B, DIP2C-AS1, DISC1, DIXDC1, DKK1, DLC1, DLGAP4, DLL1, DLST, DMAP1, DMGDH, DMTF1, DMTN, DMXL1, DNA2, DNAAF10, DNAAF19, DNAAF3, DNAAF5,
DNAAF8, DNAH11, DNAH14, DNAJB11, DNAJB12, DNAJB2, DNAJB9, DNAJC10, DNAJC12, DNAJC16, DNAJC2, DNAJC25, DNAJC25-GNG10, DNAJC27, DNAJC30, DNAJC8, DNALI1, DNLZ, DNMBP, DNMT3A, DNMT3B, DNPEP, DNPH1, DNTTIP1, DNTTIP2,
DOCK5, DOCK6, DOHH, DOK4, DOLK, DOP1A, DOP1B, DOT1L, DPF2, DPH1, DPP3, DPP9, DPY19L1, DPY19L4, DPY30, DQX1, DR1, DRAM1, DRAP1, DRC7, DRC9, DRG2, DSP, DST, DSTYK,
DTD1, DTWD1, DUS1L, DUS2, DUSP1, DUSP11, DUSP28, DUSP3, DUSP6, DUSP7, DUSP9, DVL1, DVL2, DYNC2I1, DYNLL1, DYNLRB2, DYNLT2B, DYNLT4, DYRK1A, DZIP1, E2F1, E2F3, E2F6, EAF2, EARS2,
EBNA1BP2, EBPL, ECE1, ECHDC2, ECI1, EDC4, EDF1, EEF1A1, EEF1AKMT2, EEF1B2, EEF1D, EEF1G, EEF2K, EEFSEC, EEIG1, EEPD1, EFCAB12, EFCAB13, EFCAB7, EFEMP2, EFHB, EFL1, EFNA1, EFNA3, EFTUD2,
EGLN2, EGLN3, EGR1, EHD1, EHHADH, EHMT2, EIF2A, EIF2AK4, EIF2B1, EIF2B3, EIF2B4, EIF2B5, EIF2D, EIF3A, EIF3B, EIF3E, EIF3G, EIF3H, EIF3J, EIF4A1, EIF4A3, EIF4B, EIF4E, EIF4E2, EIF4EBP1,
EIF4EBP3, EIF4G1, EIF5A2, EIF5B, ELF1, ELF2, ELF3, ELK4, ELL, ELMOD3, ELOVL1, ELOVL6, ELP1, EMC1, EMC2, EMC3, EMC8, EME1, EME2, EMID1, EML4, ENC1, ENKUR, ENO1, ENO2,
ENO3, ENOSF1, ENPP3, ENTPD2, ENTPD6, EP400P1, EPAS1, EPB41, EPB41L4B, EPCAM, EPG5, EPHA1, EPHX1, EPM2A, EPO, EPOR, EPS8, EPS8L2, EPS8L3, ERAP1, ERCC1, ERCC6, ERCC6L2, ERF, ERLIN2,
ERN1, ERP29, ERRFI1, ERVK3-1, ESF1, ESPN, ESRP2, ESYT1, ESYT2, ESYT3, ETFA, ETNK1, ETNK2, ETNPPL, ETS2, ETV4, ETV5, EVA1A, EVA1B, EVI5, EVI5L, EVPLL, EXD2, EXD3, EXOC3L1,
EXOC3L4, EXOC6B, EXOSC1, EXOSC3, EXOSC5, EXOSC6, EXOSC9, EXTL1, EYA3, F10, F2, F2RL1, F7, F8, FAABTP, FAAH, FAAP20, FABP1, FADS1, FADS3, FAF1, FAH, FAHD1, FAM107B, FAM117A,
FAM117B, FAM120B, FAM133B, FAM13A, FAM151B, FAM162A, FAM168B, FAM169A, FAM177A1, FAM185A, FAM186A, FAM187A, FAM193B, FAM216A, FAM217B, FAM220A, FAM222A, FAM227B, FAM228B, FAM229B, FAM3B, FAM3C, FAM53C, FAM86B2, FAM86C1P,
FAM8A1, FAN1, FANCA, FANCD2, FARSA, FARSB, FASN, FASTKD1, FASTKD5, FAU, FBH1, FBL, FBLL1, FBXL12, FBXL17, FBXL19, FBXL2, FBXL5, FBXL9P, FBXO11, FBXO15, FBXO17, FBXO31, FBXO34, FBXO38,
FBXW11, FBXW4, FBXW5, FBXW8, FBXW9, FCF1, FCGR2A, FCHO1, FCHO2, FDX1, FDX2, FDXR, FEM1C, FGA, FGD4, FGF18, FGFR1, FGG, FGL1, FH, FHIP1A, FHL2, FHOD1, FILIP1L, FITM2,
FKBP10, FKBP14, FKBP1A, FKBP2, FKBP7, FKBP9, FKSG59, FLAD1, FLCN, FLVCR1, FMNL3, FN1, FN3K, FNBP1L, FNDC3A, FNDC3B, FNIP1, FNIP2, FNTB, FOS, FOSL2, FOXA1, FOXA2, FOXJ3, FOXN2,
FOXN3, FOXO1, FOXQ1, FPR1, FRA10AC1, FREM1, FRG1, FRMD8, FRS3, FSD1, FSD1L, FST, FTCDNL1, FUBP3, FUCA1, FUNDC2, FUT5, FUT6, FUT8, FXR2, FYN, FZD5, FZD9, FZR1, G0S2,
G3BP1, G3BP2, G6PC1, G6PC3, GAA, GABARAP, GABARAPL1, GADD45A, GADD45B, GAK, GALE, GALK1, GALK2, GALNS, GALNT2, GALT, GAMT, GANC, GAPDH, GARNL3, GARS1, GAS2, GATA4, GATAD2A, GATC,
GATM, GCAT, GCHFR, GCKR, GCLC, GCN1, GCNT1, GDF15, GDF9, GDI2, GEMIN2, GEMIN7, GEMIN8, GET1, GET4, GFI1B, GFM1, GFPT1, GGA1, GGA2, GGCX, GGT7, GHRL, GIN1, GINS1,
GIPC1, GIT1, GJB1, GK5, GLA, GLB1L, GLCE, GLDC, GLOD4, GLRA1, GLRX2, GLS2, GLTPD2, GLUD1, GLUL, GLYCTK, GLYR1, GMFB, GMPPA, GNAI2, GNAL, GNB1L, GNB2, GNE, GNG4,
GNL1, GNL2, GNL3, GNPDA1, GNPDA2, GNPTG, GNS, GOLGA1, GOLGA3, GOLGA5, GOLGA7, GOLGA8A, GOLIM4, GOLT1A, GON7, GOPC, GORASP2, GOT2, GPAA1, GPATCH3, GPCPD1, GPD1, GPHN, GPHRA, GPHRB,
GPI, GPN2, GPN3, GPR108, GPR146, GPR155, GPR158, GPR160, GPR17, GPR35, GPR39, GPR6, GPRC5C, GPT, GPT2, GPX1, GPX3, GPX4, GRAMD1A, GRAMD4, GRB7, GREB1, GRHPR, GRK3, GRK4,
GRK5, GRK6, GRM1, GRM2, GRN, GRSF1, GSE1, GSK3A, GSK3B, GSPT1, GSR, GSTCD, GSTM3, GSTM4, GSTO1, GTF2A1, GTF2B, GTF2H1, GTF2H3, GTF3C1, GTF3C2, GTF3C3, GTF3C4, GTF3C6, GTPBP1,
GTPBP2, GTPBP3, GTPBP4, GTPBP6, GUCD1, GUF1, GUSB, GVQW3, GZF1, H1-0, H1-10, H1-2, H2AZ1, H2BC18, H3-3A, H3C1, H4C1, H6PD, HAAO, HACL2, HAGH, HAL, HAPSTR1, HASPIN, HAUS1,
HAUS3, HAUS8, HAX1, HBP1, HCN3, HDAC1, HDAC2, HDAC5, HDGF, HDIP1, HDLBP, HECTD1, HEG1, HEMK1, HEMK2, HERC3, HERC4, HERPUD1, HERPUD2, HES1, HES4, HEXA, HHATL, HID1, HIF1A,
HINFP, HIP1, HIPK1, HIRA, HIVEP1, HK2, HLF, HLTF, HM13, HMGA1, HMGB1, HMGCL, HMGCR, HMGN3, HMGN4, HMGXB3, HMGXB4, HMOX1, HMOX2, HNF1A, HNF4G, HNRNPA1, HNRNPA2B1, HNRNPAB, HNRNPF,
HNRNPH2, HNRNPK, HNRNPL, HNRNPLL, HNRNPM, HNRNPUL1, HNRNPUL2, HNRNPUL2-BSCL2, HOGA1, HOMER1, HOOK2, HOXA4, HOXA5, HP, HPCAL1, HPD, HPF1, HPN, HPS1, HPS3, HPS4, HPS5, HPS6, HRAS, HRG,
HRH3, HROB, HS3ST2, HS3ST3B1, HSBP1, HSD17B12, HSD17B2, HSD17B4, HSD17B7, HSDL2, HSF2, HSF2BP, HSF4, HSP90AA1, HSP90AB1, HSP90B1, HSPA1A, HSPA1B, HSPA1L, HSPA2, HSPA4, HSPA8, HSPA9, HSPB1, HSPBAP1,
HSPBP1, HSPD1, HSPE1, HSPE1-MOB4, HSPH1, HTR1A, HTR5A, HTT, HUS1, HUWE1, HYAL2, HYCC1, IARS2, IBA57, IBTK, ICAM1, ICAM3, ICE1, ID1, ID2, IDH1, IDH2, IDH3B, IER2, IER3IP1,
IFFO1, IFIT3, IFITM2, IFNGR1, IFT38, IFT56, IGF2R, IGFBP1, IGHMBP2, IKZF3, IL17RB, IL1RN, IL32, IL34, IL40, IL5, IL7, ILF3, ILK, ILKAP, IMPA1, IMPDH2, INHBE, INKA2, INO80B,
INO80B-WBP1, INO80D, INPP5D, INPP5K, INSIG2, INSR, INTS1, INTS10, INTS12, INTS5, INTS7, IP6K2, IPO11, IPO13, IPO4, IPO7, IPO8, IQCB1, IQCN, IQGAP2, IRF2, IRF2BP1, IRF2BPL, IRF9, IRS1,
ISG15, ISG20, ISL2, ISLR2, ISM2, IST1, ISY1, ITFG2, ITGA7, ITGAE, ITGB3BP, ITGB4, ITGB5, ITIH1, ITPKA, ITPR1, IVD, IZUMO4, JADE1, JADE2, JAG1, JAK3, JAML, JARID2, JMJD1C,
JMY, JOSD1, JRK, JRKL, JUNB, KANK1, KANSL1, KANSL2, KANSL3, KAT14, KAT5, KAT6A, KAT7, KAT8, KATNA1, KATNAL2, KAZALD1, KBTBD4, KBTBD6, KBTBD7, KCNAB2, KCNB1, KCNH6, KCNK12, KCTD14,
KCTD16, KCTD18, KCTD20, KCTD21, KCTD5, KCTD7, KDELR2, KDM1A, KDM1B, KDM2A, KDM3A, KDM4C, KDM5B, KDM7A, KDM8, KDSR, KGD4, KHDRBS1, KHK, KHSRP, KIAA0319L, KIAA0513, KIAA0753, KIAA0930, KIAA1191,
KIAA1217, KIAA1586, KIAA1958, KIAA2013, KIDINS220, KIF11, KIF13B, KIF16B, KIF18B, KIF20B, KIF21A, KIF23, KIF2A, KIF2C, KIFC1, KIFC2, KIFC3, KLC1, KLF10, KLF11, KLF16, KLF5, KLHDC2, KLHDC3, KLHL12,
KLHL21, KLHL27, KLHL32, KLLN, KLRG1, KMT2A, KMT5A, KMT5C, KNG1, KNL1, KPNA4, KPNA5, KPNA7, KPNB1, KRCC1, KRI1, KRT8, KRTAP5-7, KRTCAP2, L3MBTL1, LACTB2, LAMP1, LAMTOR1, LAMTOR3, LAMTOR4,
LAMTOR5, LAP3, LAPTM4B, LARP1, LARP1B, LARS1, LASP1, LATS2, LCA5L, LCK, LCMT2, LCN15, LCORL, LDAH, LDB1, LDHA, LDLR, LDLRAD4, LEAP2, LEMD2, LEMD3, LEPR, LEPROT, LFNG, LGALS3BP,
LGALS8, LGI4, LGMN, LGR5, LHFPL5, LIG1, LIG3, LIME1, LIMK2, LIMS1, LIN52, LIN54, LIN9, LIPA, LIPC, LIPT1, LMAN1L, LMAN2, LMBRD2, LMF1, LMLN, LMNTD2, LNPK, LOC102724560, LOC441493,
LONP1, LONP2, LONRF1, LONRF3, LOX, LPAR6, LPCAT3, LPIN1, LPIN2, LPIN3, LRCH3, LRIG3, LRMDA, LRP1, LRP2BP, LRP3, LRP6, LRRC23, LRRC28, LRRC37A3, LRRC37B, LRRC45, LRRC56, LRRC58, LRRC59,
LRRC75B, LRRC8E, LSAMP, LSG1, LSM10, LSM14B, LSM4, LSM5, LSS, LTAP1, LTB4R2, LTBP3, LTBR, LTO1, LTV1, LUC7L, LUC7L3, LYNX1, LYPLA1, LYPLAL1, LYZ, LZIC, LZTFL1, LZTS2, M6PR,
MAB21L3, MAB21L4, MACROD1, MACROH2A1, MACROH2A2, MAD1L1, MAD2L1BP, MAD2L2, MADCAM1, MADD, MAFF, MAFG, MAFK, MAGEF1, MAGOH, MAGOHB, MAK16, MAL2, MAMDC2, MAML2, MAN2C1, MANBAL, MAP1LC3B, MAP2K1, MAP2K2,
MAP2K3, MAP3K1, MAP3K12, MAP3K13, MAP3K14, MAP3K3, MAP3K9, MAP4K5, MAP7D2, MAPDA, MAPK1, MAPK11, MAPK13, MAPK1IP1L, MAPK3, MAPK6, MAPK8, MAPK8IP1, MAPK8IP2, MAPK8IP3, MAPRE2, MARCHF4, MARCHF7, MARCHF8, MARK4,
MASP1, MASP2, MAT1A, MAT2B, MATCAP2, MAX, MAZ, MBD2, MBD3, MBD6, MBL2, MBOAT4, MBTD1, MBTPS2, MC1R, MCF2L, MCL1, MCM10, MCM2, MCM3AP, MCM4, MCM6, MCM7, MCM8, MCMBP,
MCOLN1, MCRIP1, MCRIP2, MCU, MDH2, MDM2, MDN1, MDP1, MEA1, MECR, MED13, MED15, MED17, MED20, MED23, MED26, MED27, MED28, MED31, MED4, MED9, MEF2A, MEGF9, MEIS1, MEPCE,
MESD, METAP1D, METAP2, METTL15, METTL21A, METTL23, METTL26, METTL2A, METTL2B, METTL8, METTL9, MEX3D, MFAP1, MFF, MFN2, MFSD1, MFSD12, MFSD8, MGAT2, MGAT4B, MGRN1, MGST2, MGST3, MIA2, MICB,
MICU1, MICU2, MID1IP1, MIDN, MIEN1, MIER2, MIF4GD, MIIP, MIMS1, MINDY2, MINPP1, MIPEP, MIS18BP1, MITD1, MIX23, MIXL1, MKKS, MKLN1, MKRN1, MKS1, MLEC, MLF2, MLLT1, MLPH, MLST8,
MLX, MMP11, MMP15, MMP17, MMS19, MNAT1, MNT, MOB3A, MOB4, MOGAT1, MORC2, MORN1, MOV10, MPC1, MPDU1, MPDZ, MPG, MPND, MPV17, MRM1, MRM3, MRNIP, MRO, MRPL1, MRPL11,
MRPL12, MRPL14, MRPL15, MRPL16, MRPL17, MRPL18, MRPL19, MRPL20, MRPL21, MRPL24, MRPL27, MRPL28, MRPL3, MRPL30, MRPL36, MRPL38, MRPL39, MRPL40, MRPL41, MRPL44, MRPL45, MRPL46, MRPL49, MRPL53, MRPL55,
MRPL58, MRPS14, MRPS15, MRPS2, MRPS25, MRPS31, MRPS34, MRRF, MRTFA, MRTO4, MSANTD2, MSH5, MSMO1, MST1, MSX1, MTA1, MTCH2, MTERF4, MTF2, MTHFD1L, MTHFR, MTHFS, MTIF2, MTMR12, MTMR14,
MTMR2, MTOR, MTRF1L, MTSS2, MTTP, MTX3, MUC5B, MUS81, MVB12A, MVK, MX1, MXD1, MXD3, MXI1, MXRA7, MYADM, MYBL2, MYBPC1, MYC, MYDGF, MYEOV, MYL11, MYL6, MYLIP, MYO15A,
MYO15B, MYO18A, MYO1B, MYO1C, MYO9A, MYO9B, MYOM3, MYORG, MZT2A, N4BP2L1, NAA20, NAA25, NAA50, NAA60, NAAA, NAB2, NABP1, NADK, NAGK, NAGLU, NAMPT, NANS, NARF, NAT10, NAT8
